# abnormal cochlear ihc afferent innervation pattern

Organism: Mus musculus (genes given as human orthologs)
Source: Harmonizome dataset MPO Gene-Phenotype Associations
Set type: phenotype
Association: gene-phenotype associations from phenotyping studies of knockout mice
Measurement: association by various assays depending on phenotype

any changes in the placement, morphology or number of afferent terminals and/or their synapses in the cochlear IHC region (Mammalian Phenotype Ontology, MP_0004746)

Genes (9):
- SLITRK6 (SLIT and NTRK like family member 6)
- KCNMA1 (potassium calcium-activated channel subfamily M alpha 1)
- PSAP (prosaposin)
- ACAN (aggrecan)
- CALCB (calcitonin related polypeptide beta)
- ESR2 (estrogen receptor 2)
- NTRK3 (neurotrophic receptor tyrosine kinase 3)
- GABRB3 (gamma-aminobutyric acid type A receptor subunit beta3)
- CACNA1D (calcium voltage-gated channel subunit alpha1 D)

Link: http://www.informatics.jax.org/searches/Phat.cgi?id=MP:0004746
